PMC10342783__F9
Homo sapiens, Harmonizome dataset PFOCR Pathway Figure Associations 2024

Phenylalanine metabolism (a) and neuroactive ligand-receptor interaction (b) KEGG pathway (Pathway Figure Optical Character Recognition, )

Study: PMC10342783
Link: https://pfocr.wikipathways.org/figures/PMC10342783__F9.html
Set type: pathway
Association: protein-pathway associations extracted from figures in published literature
Measurement: association by literature curation

Genes (46):
- OXT (oxytocin/neurophysin I prepropeptide)
- CCK (cholecystokinin)
- UTS2 (urotensin 2)
- LPA (lipoprotein(a))
- GNRHR (gonadotropin releasing hormone receptor)
- UTS2R (urotensin 2 receptor)
- PMCH (pro-melanin concentrating hormone)
- TRH (thyrotropin releasing hormone)
- GIPR (gastric inhibitory polypeptide receptor)
- AVP (arginine vasopressin)
- TACR3 (tachykinin receptor 3)
- PRLR (prolactin receptor)
- GHRH (growth hormone releasing hormone)
- VIP (vasoactive intestinal peptide)
- GAL (galanin and GMAP prepropeptide)
- NPY (neuropeptide Y)
- LEP (leptin)
- CRH (corticotropin releasing hormone)
- GHR (growth hormone receptor)
- CALCR (calcitonin receptor)
- GHRL (ghrelin and obestatin prepropeptide)
- TACR2 (tachykinin receptor 2)
- TSHR (thyroid stimulating hormone receptor)
- TRHR (thyrotropin releasing hormone receptor)
- PTH (parathyroid hormone)
- C5 (complement C5)
- HCRT (hypocretin neuropeptide precursor)
- LEPR (leptin receptor)
- LTB4R (leukotriene B4 receptor)
- TAC3 (tachykinin precursor 3)
- OXTR (oxytocin receptor)
- C3 (complement C3)
- SCTR (secretin receptor)
- PTGFR (prostaglandin F receptor)
- MLNR (motilin receptor)
- NMU (neuromedin U)
- LHB (luteinizing hormone subunit beta)
- FSHR (follicle stimulating hormone receptor)
- GHSR (growth hormone secretagogue receptor)
- MLN (motilin)
- APLN (apelin)
- SST (somatostatin)
- NPFF (neuropeptide FF-amide peptide precursor)
- GRPR (gastrin releasing peptide receptor)
- NTS (neurotensin)
- SCT (secretin)
